# protein insertion into mitochondrial inner membrane from matrix

Organism: Gallus gallus
Source: Gene Ontology annotations
Aspect: biological process
Evidence codes: IBA biological aspect of ancestor

The process in which a protein is incorporated into the mitochondrial inner membrane from the matrix side. This includes membrane insertion of newly synthesized mitochondrially-encoded proteins, and insertion of nuclear-encoded proteins after their import into the mitochondrial matrix.

Genes annotated directly: involved in, IBA (4):
BCS1L, COX18, MAIP1, OXA1L

Identifier: GO:0032979
Synonyms: insertion of proteins into the mitochondrial membrane from the inner side; protein insertion into mitochondrial inner membrane from matrix side; protein insertion into mitochondrial membrane from inner side
Parent terms: is a inner mitochondrial membrane organization; is a protein insertion into mitochondrial membrane
